# HP_DIASTEMA

Organism: Homo sapiens
Source: MSigDB 2026.2.Hs, Human Phenotype Ontology

Diastema. Increased space between two adjacent teeth in the same dental arch. [PMID:19125428]

Members (31):
ABCC9, ACTL6B, ALX3, ANKRD11, ARSK, ATRX, CHSY1, DNMT3A, FEM1B, FREM1, GATAD2B, GTF3C3, HMGB3, HRAS, IFT57, KCNMA1, KDM5C, KDM6B, LRRC7, MGAT2, NAA80, NHS, PACS1, PRKACA, RDH11,
RNF2, SMC5, STAG1, TCF12, TUBGCP2, UBE3B

Exact source: HP:0000699
